GO term: trophoblast giant cell differentiation
Species: Bos taurus
Database: Gene Ontology annotations
Description: The process in which a relatively unspecialized cell acquires specialized features of a trophoblast giant cell of the placenta. Trophoblast giant cells are the cell of the placenta that line the maternal decidua.
Identifier: GO:0060707
Parent terms: is a cell differentiation involved in embryonic placenta development
Aspect: biological process
Evidence codes: ISS sequence or structural similarity

Genes annotated directly: involved in, ISS (4):
- E2F7 (E2F transcription factor 7)
- E2F8 (E2F transcription factor 8)
- HAND1 (heart and neural crest derivatives expressed 1)
- PLK4 (polo like kinase 4)
